bipolar budding pattern: abnormal
Saccharomyces cerevisiae S288C, Saccharomyces Genome Database phenotype annotations

Localization of the emerging bud at the cell pole opposite the previous bud site.

Genes whose perturbation gives this phenotype (7):
- GRR1 (SCF ubiquitin ligase complex subunit GRR1): null, homozygous diploid, enhanced distal-pole budding; rarely bud at the proximal site PMID:10866679
- HBT1 (Hbt1p): null, homozygous diploid, defective bud site selection resulting in decreased budding from the distal tip and increased proxim PMID:11923536
- HUB1 (ubiquitin-like protein HUB1): null, homozygous diploid, defective bud site selection resulting in decreased budding from the distal tip and increased proxim PMID:11923536
- PEA2 (Pea2p): null, homozygous diploid, daughter cells position the first bud at the distal pole, but exhibit a random budding pattern in su PMID:8909546
- SPA2 (Spa2p): null, homozygous diploid, daughter cells position the first bud at the distal pole, but exhibit a random budding pattern in su PMID:8909546
- SPH1 (Sph1p): null, homozygous diploid, defective bud site selection resulting in decreased budding from the distal tip and increased proxim PMID:11923536
- STE20 (mitogen-activated protein kinase kinase kinase kinase STE20): null, homozygous diploid, strong bias to choose a proximal budding site; rarely bud at the distal site PMID:10866679
